calcineurin complex
Rattus norvegicus, Gene Ontology annotations

A heterodimeric calcium ion and calmodulin dependent protein phosphatase composed of catalytic and regulatory subunits; the regulatory subunit is very similar in sequence to calmodulin.

Identifier: GO:0005955
Synonyms: protein phosphatase type 2B complex
Parent terms: is a protein serine/threonine phosphatase complex; is a intracellular protein-containing complex
Aspect: cellular component
Evidence codes: IBA biological aspect of ancestor; IDA direct assay; ISO sequence orthology; ISS sequence or structural similarity

Genes annotated directly (6):
- Ppp3r1 (protein phosphatase 3, regulatory subunit B, alpha): part of, IBA
- Ppp3ca (protein phosphatase 3 catalytic subunit alpha): part of, IDA PMID:12135494; IBA; ISO
- Ppp3cc (protein phosphatase 3 catalytic subunit gamma): part of, ISO
- Ppp3cb (protein phosphatase 3 catalytic subunit beta): part of, ISS; IBA; ISO
- Ppp3r2 (protein phosphatase 3, regulatory subunit B, beta): part of, IBA; ISO
- Itpr1 (inositol 1,4,5-trisphosphate receptor, type 1): part of, ISO
